# ZNF367 (zinc finger protein 367)

Organism: Homo sapiens
Source: ChEA3, Enrichr query co-occurrence library
Content: the 300 genes that most often appear with the factor in gene lists submitted for enrichment analysis

Co-occurring genes (296):
RRM2, DTL, AURKB, CDC6, CDK1, KIF11, MCM10, UHRF1, MAD2L1, PRC1, CCNA2, TOP2A, PBK, ANLN, EXO1, ATAD2, MELK, CEP55, GINS1, MKI67, BIRC5, CCNE2, MCM7, CDC25A, RAD51AP1,
UBE2T, ASF1B, ZWINT, CDC45, LMNB1, NDC80, CDCA5, DLGAP5, TTK, NUSAP1, NCAPG, CCNB1, NUF2, TYMS, MCM4, KIF15, MCM6, TPX2, ASPM, UBE2C, SHCBP1, MYBL2, GINS2, CDCA8, CDC20,
KIF23, NCAPH, BUB1B, E2F8, FEN1, HJURP, HMMR, KIF20A, RACGAP1, MCM3, FAM111B, DEPDC1, PCLAF, WDR76, HELLS, CDCA7, KIF2C, E2F1, SPC25, CDKN3, SACK1D, TRIP13, TK1, CDT1, CDCA2,
KIF14, FANCI, CENPF, FOXM1, POLE2, SLC25A15, PLK4, CLSPN, CENPK, RAD51, KIF4A, MRPL36, CENPE, DEPDC1B, NCAPG2, KNL1, AURKA, CKAP2L, MCM5, BUB1, ARHGAP11A, CCNB2, HMGB2, FBXO5, NEK2,
PCNA, CENPU, CDCA3, CENPA, SKA3, BRCA1, KIF18B, DSCC1, PLK1, ORC6, TCF19, SPC24, CKS2, ESCO2, SMC4, WDHD1, DDIAS, E2F2, SPAG5, RFC3, EZH2, FANCA, POLK, GMNN, BLM,
PRIM1, SKA1, KPNA2, SMC2, PTTG1, SGO2, STIL, BHLHE40, KIF18A, KIFC1, ESPL1, ERCC6L, PRR11, TMPO, NEIL3, OIP5, CDC7, CHEK1, RAD54L, CENPM, E2F7, ECT2, CENPI, GTSE1, LRIG1,
DIAPH3, MND1, CENPW, TACC3, RFC4, CIP2A, SGO1, KNTC1, PKMYT1, FANCD2, RRM1, PIMREG, ATAD5, CENPH, CENPN, TIMELESS, KIF20B, CHAF1B, CHAF1A, TROAP, BRCA2, CCNF, IQGAP3, STMN1, XRCC2,
H2AX, GINS4, CKS1B, DHFR, DNA2, RNASEH2A, CDCA4, FIGNL1, MTFR2, HASPIN, RFC5, WEE1, MYBL1, CCND1, POLA1, TIPIN, EGR1, CDC25C, CKAP2, CIT, SPDL1, ZWILCH, RMI2, NCOA3, CTPS1,
PARPBP, TICRR, RBL1, PHF19, VRK1, MCM8, PSRC1, UNG, SKP2, DBF4, USP1, GINS3, BARD1, TMEM97, NCAPD2, NDC1, POLA2, KNSTRN, CDKN2C, TUBA1B, H2AZ1, SLC7A5, WDR62, APOBEC3B, MTHFD2,
KIF22, MSH2, DEK, PSAT1, FOS, MASTL, DDIT4, GGH, DNMT1, RECQL4, ANP32E, NCAPD3, LMNB2, CDK2, DPYSL2, DONSON, CENPQ, SAPCD2, CCNE1, DSN1, RFC2, POC1A, NSD2, HOOK2, MMS22L,
NASP, DUT, GAS2L3, TUBB2A, HAUS8, DUSP5, JUN, MIS18A, MYB, PSMC3IP, RMI1, CDK6, RAD54B, PMAIP1, DNAJC9, DUSP6, INCENP, UBE2S, FANCB, NETO2, TRAIP, CHEK2, CDCA7L, TOPBP1, ID1,
MTHFD1, LBR, PXDN, SLC7A11, LRR1, FKBP5, ABCB1, ATF3, CDKN1A, HMGB3, GEN1, SLC22A5, CCN1, POLR1B, GPSM2, EME1, THBS1, TFRC, FANCG, CTNNAL1, NEMP1
